Cul7-RING ubiquitin ligase complex
Macaca mulatta, Gene Ontology annotations

A ubiquitin ligase complex in which a cullin from the Cul7 subfamily and a RING domain protein form the catalytic core; substrate specificity is conferred by a Skp1 linker and an F-box protein.

Identifier: GO:0031467
Synonyms: CDL7 complex; CRL7 complex; cullin-RING ligase 7; SCF7 complex
Parent terms: is a cullin-RING ubiquitin ligase complex
Aspect: cellular component
Evidence codes: IBA biological aspect of ancestor; IEA electronic annotation

Genes annotated directly (4):
- CUL7 (cullin 7): part of, IBA; IEA
- RBX1 (ring-box 1): part of, IEA
- FBXW8 (F-box and WD repeat domain containing 8): part of, IBA; IEA
- CUL9 (cullin 9): part of, IBA
